bacterial infectious disease
Mus musculus, Alliance of Genome Resources disease annotations

A disease by infectious agent that results in infection, has material basis in Bacteria.

Identifier: DOID:104
Synonyms: bacterial infection; bacterial infections
Parent terms: is a Bacterial Infections and Mycoses
Child terms with annotated genes: bacterial sepsis (2); primary bacterial infectious disease (196); commensal bacterial infectious disease (69); opportunistic bacterial infectious disease (10); infective endocarditis (1); urinary tract infection (13); pelvic inflammatory disease (9); osteomyelitis (9); dental caries (7); bacterial vaginosis (1); bacterial gastritis (4); periodontitis (87); rheumatic myocarditis (4); Spirochaetales Infections (18); Central Nervous System Bacterial Infections (33); Gram-Positive Bacterial Infections (187); Bacterial Skin Diseases (9); Sexually Transmitted Diseases (154); Bacterial Eye Infections (20); Bacterial Lung Diseases (43); Gram-Negative Bacterial Infections (81)
Further genes annotated only to more specific terms: 329
Evidence codes: IEA electronic annotation

Associated genes (235):
- Gch1: marker via orthology, IEA based on Gch1 (Rno)
- Mx1: marker via orthology, IEA based on MX1 (Hsa)
- Epo: implicated via orthology, IEA based on EPO (Hsa)
- Stat5b: implicated via orthology, IEA based on Stat5b (Rno)
- Il1b: implicated via orthology, IEA based on IL1B (Hsa) | marker via orthology, IEA based on Il1b (Rno)
- Cyp2c39: implicated via orthology, IEA based on CYP2C19 (Hsa)
- Ache: implicated via orthology, IEA based on ACHE (Hsa)
- Egf: marker via orthology, IEA based on EGF (Hsa)
- Birc3: implicated via orthology, IEA based on BIRC3 (Hsa)
- Pparg: marker via orthology, IEA based on Pparg (Rno)
- Trem1 (triggering receptor expressed on myeloid cells 1): marker via orthology, IEA based on TREM1 (Hsa)
- C3: marker via orthology, IEA based on C3 (Rno)
- Pf4: marker via orthology, IEA based on Pf4 (Rno)
- Mapk14: marker via orthology, IEA based on Mapk14 (Rno)
- Abcb1b: marker via orthology, IEA based on Abcb1b (Rno) | implicated via orthology, IEA based on ABCB1 (Hsa)
- Nfe2l2: marker via orthology, IEA based on Nfe2l2 (Rno)
- Thbd: implicated via orthology, IEA based on THBD (Hsa) | marker via orthology, IEA based on Thbd (Rno)
- H2-Aa: implicated via orthology, IEA based on HLA-DQA1 (Hsa)
- Relb: implicated via orthology, IEA based on Dif (Dme)
- Mthfr: implicated via orthology, IEA based on MTHFR (Hsa)
- Mif: marker via orthology, IEA based on Mif (Rno)
- Atf2: marker via orthology, IEA based on Atf2 (Rno)
- Cx3cl1: marker via orthology, IEA based on Cx3cl1 (Rno)
- Mt2: marker via orthology, IEA based on Mt2 (Rno)
- Fcgr2b: implicated via orthology, IEA based on FCGR2A (Hsa)
- Cd14: marker via orthology, IEA based on Cd14 (Rno)
- Ace: marker via orthology, IEA based on Ace (Rno) | implicated via orthology, IEA based on ACE (Hsa)
- Amer1: implicated via orthology, IEA based on AMER1 (Hsa)
- Drd1: implicated via orthology, IEA based on dop-1 (Cel)
- Ren1: marker via orthology, IEA based on Ren (Rno)
- Cyp2c37: implicated via orthology, IEA based on CYP2C19 (Hsa)
- Cfhr4: implicated via orthology, IEA based on CFH (Hsa)
- Fut2b: implicated via orthology, IEA based on FUT2 (Hsa)
- Npy: implicated via orthology, IEA based on Npy (Rno)
- Acvr1b: marker via orthology, IEA based on ACVR1B (Hsa)
- Serpinf1: marker via orthology, IEA based on SERPINF1 (Hsa)
- Hmox1: marker via orthology, IEA based on HMOX1 (Hsa), Hmox1 (Rno)
- Mt3 (metallothionein 3): marker via orthology, IEA based on Mt3 (Rno)
- Abo: implicated via orthology, IEA based on ABO (Hsa)
- F12: marker via orthology, IEA based on F12 (Rno)
- Cftr: implicated via orthology, IEA based on CFTR (Hsa)
- Ccl2: marker via orthology, IEA based on CCL2 (Hsa), Ccl2 (Rno)
- H2-Ab1: implicated via orthology, IEA based on HLA-DQB1 (Hsa)
- Igf1: marker via orthology, IEA based on Igf1 (Rno)
- Slc18a3: marker via orthology, IEA based on Slc18a3 (Rno)
- F5: marker via orthology, IEA based on F5 (Rno)
- Abcb11: marker via orthology, IEA based on Abcb11 (Rno)
- Bax: marker via orthology, IEA based on Bax (Rno)
- Igfbp1: marker via orthology, IEA based on Igfbp1 (Rno)
- Vcam1: marker via orthology, IEA based on Vcam1 (Rno)
- Tff2 (trefoil factor 2 (spasmolytic protein 1)): marker via orthology, IEA based on TFF2 (Hsa)
- Serpinc1: implicated via orthology, IEA based on SERPINC1 (Hsa), Serpinc1 (Rno) | marker via orthology, IEA based on Serpinc1 (Rno)
- Hamp: marker via orthology, IEA based on HAMP (Hsa)
- Casp9 (caspase 9): marker via orthology, IEA based on Casp9 (Rno)
- Fgf2: implicated via orthology, IEA based on FGF2 (Hsa)
- Slc35a2: implicated via orthology, IEA based on srf-3 (Cel)
- Apob: marker via orthology, IEA based on Apob (Rno)
- Tbxa2r: implicated via orthology, IEA based on Tbxa2r (Rno)
- Csf3: marker via orthology, IEA based on Csf3 (Rno) | implicated via orthology, IEA based on CSF3 (Hsa)
- Ccl17: marker via orthology, IEA based on CCL17 (Hsa)
- C5ar1: marker via orthology, IEA based on C5ar1 (Rno)
- Gstp1 (glutathione S-transferase, pi 1): implicated via orthology, IEA based on GSTP1 (Hsa)
- Ptger4: marker via orthology, IEA based on Ptger4 (Rno)
- Slc9a3: implicated via orthology, IEA based on SLC9A3 (Hsa)
- Il24: marker via orthology, IEA based on IL24 (Hsa)
- Ptger1: marker via orthology, IEA based on Ptger1 (Rno)
- Ep300: marker via orthology, IEA based on Ep300 (Rno)
- Slc7a5: marker via orthology, IEA based on Slc7a5 (Rno)
- Itgb3: implicated via orthology, IEA based on Itgb3 (Rno)
- Mx2: marker via orthology, IEA based on MX1 (Hsa)
- Myh6: marker via orthology, IEA based on Myh6 (Rno)
- Cs: marker via orthology, IEA based on Cs (Rno)
- Il2: marker via orthology, IEA based on IL2 (Hsa)
- Ltc4s: marker via orthology, IEA based on Ltc4s (Rno)
- Socs3: marker via orthology, IEA based on Socs3 (Rno)
- Tfpi: implicated via orthology, IEA based on TFPI (Hsa)
- Ptafr (platelet-activating factor receptor): implicated via orthology, IEA based on Ptafr (Rno)
- Ghr: marker via orthology, IEA based on Ghr (Rno)
- Rela: implicated via orthology, IEA based on Dif (Dme)
- Ccnd2: marker via orthology, IEA based on CCND2 (Hsa)
- Abcb1a: implicated via orthology, IEA based on ABCB1 (Hsa)
- Ptx3: implicated via orthology, IEA based on PTX3 (Hsa)
- Aicda: marker via orthology, IEA based on AICDA (Hsa)
- Igfals: marker via orthology, IEA based on Igfals (Rno)
- Mbl2: implicated via orthology, IEA based on MBL2 (Hsa) | marker via orthology, IEA based on MBL2 (Hsa)
- Hspd1: marker via orthology, IEA based on Hspd1 (Rno)
- Vwf: marker via orthology, IEA based on Vwf (Rno)
- Irak3: marker via orthology, IEA based on IRAK3 (Hsa)
- H2-Eb1: implicated via orthology, IEA based on HLA-DRB1 (Hsa)
- Nr3c1: implicated via orthology, IEA based on Nr3c1 (Rno)
- Ass1: marker via orthology, IEA based on Ass1 (Rno)
- Ifngr1: implicated via orthology, IEA based on IFNGR1 (Hsa)
- Adipor2 (adiponectin receptor 2): marker via orthology, IEA based on Adipor2 (Rno)
- Cd40 (CD40 antigen): marker via orthology, IEA based on CD40 (Hsa)
- Fcgr3: implicated via orthology, IEA based on FCGR2A (Hsa)
- Rel: implicated via orthology, IEA based on Dif (Dme)
- Mmp3: marker via orthology, IEA based on Mmp3 (Rno)
- Slc26a9: implicated via orthology, IEA based on SLC26A9 (Hsa)
- Casp3: marker via orthology, IEA based on Casp3 (Rno)
- Tusc3: implicated via orthology, IEA based on ZK686.3 (Cel)
- Ccl12: marker via orthology, IEA based on CCL2 (Hsa)
- Slc11a1: implicated via orthology, IEA based on SLC11A1 (Hsa)
- Pck2: marker via orthology, IEA based on Pck2 (Rno)
- Adra2a: marker via orthology, IEA based on Adra2a (Rno)
- Pcsk6: implicated via orthology, IEA based on kpc-1 (Cel)
- Slc22a1: implicated via orthology, IEA based on Slc22a1 (Rno)
- Aldoa: marker via orthology, IEA based on Aldoa (Rno)
- Edn1: marker via orthology, IEA based on Edn1 (Rno)
- Plat: implicated via orthology, IEA based on PLAT (Hsa)
- Hmgcr (3-hydroxy-3-methylglutaryl-Coenzyme A reductase): implicated via orthology, IEA based on HMGCR (Hsa)
- Slc22a2: implicated via orthology, IEA based on Slc22a2 (Rno)
- Ccl5: marker via orthology, IEA based on Ccl5 (Rno)
- Dock8: implicated via orthology, IEA based on DOCK8 (Hsa)
- Ltb4r1: marker via orthology, IEA based on LTB4R (Hsa)
- Plaur: marker via orthology, IEA based on PLAUR (Hsa)
- F3: implicated via orthology, IEA based on F3 (Hsa), F3 (Rno)
- F7: marker via orthology, IEA based on F7 (Rno)
- Gsr: marker via orthology, IEA based on Gsr (Rno)
- H2-Eb2 (histocompatibility 2, class II antigen E beta2): implicated via orthology, IEA based on HLA-DRB1 (Hsa)
- Gpt: marker via orthology, IEA based on Gpt (Rno)
- Il27: marker via orthology, IEA based on IL27 (Hsa)
- Cpb2 (carboxypeptidase B2): marker via orthology, IEA based on Cpb2 (Rno)
- Gstp2: implicated via orthology, IEA based on GSTP1 (Hsa)
- Ren2: marker via orthology, IEA based on Ren (Rno)
- Gstp3 (glutathione S-transferase pi 3): implicated via orthology, IEA based on GSTP1 (Hsa)
- Actc1: marker via orthology, IEA based on Actc1 (Rno)
- Mir155: marker via orthology, IEA based on MIR155 (Hsa)
- Ptger3: marker via orthology, IEA based on Ptger3 (Rno)
- Pck1 (phosphoenolpyruvate carboxykinase 1, cytosolic): marker via orthology, IEA based on Pck1 (Rno)
- Hamp2 (hepcidin antimicrobial peptide 2): marker via orthology, IEA based on HAMP (Hsa)
- Magt1: implicated via orthology, IEA based on ZK686.3 (Cel)
- Lbp: implicated via orthology, IEA based on LBP (Hsa) | marker via orthology, IEA based on LBP (Hsa), Lbp (Rno); IEA based on LBP (Hsa)
- Mir222: marker via orthology, IEA based on MIR222 (Hsa)
- Egfr: marker via orthology, IEA based on EGFR (Hsa)
- Nod2: implicated via orthology, IEA based on NOD2 (Hsa)
- Nos2: marker via orthology, IEA based on Nos2 (Rno)
- Il4: implicated via orthology, IEA based on IL4 (Hsa)
- Hsf1: implicated via orthology, IEA based on Hsf1 (Rno)
- Foxp3: marker via orthology, IEA based on Foxp3 (Rno)
- Gfer (growth factor, augmenter of liver regeneration): marker via orthology, IEA based on Gfer (Rno)
- Il33: marker via orthology, IEA based on IL33 (Hsa)
- Cdhr3: implicated via orthology, IEA based on CDHR3 (Hsa)
- Sparc: marker via orthology, IEA based on Sparc (Rno)
- Gclc: implicated via orthology, IEA based on GCLC (Hsa)
- Ltf: implicated via orthology, IEA based on LTF (Hsa)
- Pcsk2: marker via orthology, IEA based on Pcsk2 (Rno)
- Ptgs2: marker via orthology, IEA based on Ptgs2 (Rno)
- Lpcat1: marker via orthology, IEA based on Lpcat1 (Rno)
- Slc6a4: implicated via orthology, IEA based on SLC6A4 (Hsa)
- Gab1: implicated via orthology, IEA based on GAB1 (Hsa)
- Il17a: implicated via orthology, IEA based on IL17A (Hsa) | marker via orthology, IEA based on IL17A (Hsa)
- Slc6a14: implicated via orthology, IEA based on SLC6A14 (Hsa)
- Ifng: marker via orthology, IEA based on Ifng (Rno)
- Adipoq: marker via orthology, IEA based on Adipoq (Rno)
- Cyp2c29 (cytochrome P450, family 2, subfamily c, polypeptide 29): implicated via orthology, IEA based on CYP2C19 (Hsa)
- Sftpb: implicated via orthology, IEA based on SFTPB (Hsa)
- Pcsk1: marker via orthology, IEA based on Pcsk1 (Rno)
- Cdnf: implicated via orthology, IEA based on manf-1 (Cel)
- Il13: implicated via orthology, IEA based on IL13 (Hsa)
- Sdc4: implicated via orthology, IEA based on Sdc4 (Rno)
- Ptpn11: implicated via orthology, IEA based on PTPN11 (Hsa)
- Akt1: marker via orthology, IEA based on Akt1 (Rno)
- Lcn2: marker via orthology, IEA based on LCN2 (Hsa)
- Casp1: implicated via orthology, IEA based on Casp1 (Rno)
- Tlr2: marker via orthology, IEA based on TLR2 (Hsa) | implicated via orthology, IEA based on Tlr2 (Rno)
- Tbxas1 (thromboxane A synthase 1, platelet): implicated via orthology, IEA based on Tbxas1 (Rno)
- Fgf7: implicated via orthology, IEA based on FGF7 (Hsa)
- Mme: implicated via orthology, IEA based on Mme (Rno)
- Csl: marker via orthology, IEA based on Cs (Rno)
- Nos3: marker via orthology, IEA based on Nos3 (Rno)
- Erbb2: marker via orthology, IEA based on ERBB2 (Hsa)
- Mc4r (melanocortin 4 receptor): marker via orthology, IEA based on Mc4r (Rno)
- Fut2: implicated via orthology, IEA based on FUT2 (Hsa)
- Hmgb1: marker via orthology, IEA based on Hmgb1 (Rno)
- Serpine1: marker via orthology, IEA based on Serpine1 (Rno)
- Timp3: marker via orthology, IEA based on Timp3 (Rno)
- Defb1: implicated via orthology, IEA based on DEFB1 (Hsa)
- Cyp2c38: implicated via orthology, IEA based on CYP2C19 (Hsa)
- Proc: implicated via orthology, IEA based on PROC (Hsa)
- Adamts1: marker via orthology, IEA based on Adamts1 (Rno)
- Cd1d1: marker via orthology, IEA based on CD1D (Hsa)
- Agtr2: marker via orthology, IEA based on Agtr2 (Rno)
- Pla2g7: marker via orthology, IEA based on Pla2g7 (Rno)
- Fga: implicated via orthology, IEA based on Fga (Rno)
- Il6: marker via orthology, IEA based on Il6 (Rno)
- Drd5: implicated via orthology, IEA based on dop-1 (Cel)
- Abcc2: marker via orthology, IEA based on Abcc2 (Rno)
- Apoe: implicated via orthology, IEA based on APOE (Hsa)
- Cebpb: marker via orthology, IEA based on Cebpb (Rno)
- Duox2: marker via orthology, IEA based on DUOX2 (Hsa)
- Asl: marker via orthology, IEA based on Asl (Rno)
- Bcl2 (B cell leukemia/lymphoma 2): marker via orthology, IEA based on Bcl2 (Rno)
- Ptgis: implicated via orthology, IEA based on Ptgis (Rno)
- Tlr4: implicated via orthology, IEA based on TLR4 (Hsa); IEA based on Tlr4 (Rno)
- Slc38a5: marker via orthology, IEA based on Slc38a5 (Rno)
- Itga2b: implicated via orthology, IEA based on Itga2b (Rno)
- Il10: implicated via orthology, IEA based on Il10 (Rno) | marker via orthology, IEA based on IL10 (Hsa), Il10 (Rno)
- Slc38a3: marker via orthology, IEA based on Slc38a3 (Rno)
- Ptger2: marker via orthology, IEA based on Ptger2 (Rno)
- Atm (ataxia telangiectasia mutated): marker via orthology, IEA based on ATM (Hsa)
- Furin: implicated via orthology, IEA based on kpc-1 (Cel)
- Bche: implicated via orthology, IEA based on BCHE (Hsa)
- Igfbp5: marker via orthology, IEA based on Igfbp5 (Rno)
- Mapk8: marker via orthology, IEA based on MAPK8 (Hsa), Mapk8 (Rno)
- Cd1d2: marker via orthology, IEA based on CD1D (Hsa)
- Icam1: marker via orthology, IEA based on Icam1 (Rno)
- Pten: marker via orthology, IEA based on PTEN (Hsa)
- Cxcr1: implicated via orthology, IEA based on CXCR1 (Hsa)
- F2: implicated via orthology, IEA based on F2 (Rno) | marker via orthology, IEA based on F2 (Hsa), F2 (Rno); IEA based on F2 (Hsa)
- Muc6: marker via orthology, IEA based on MUC6 (Hsa)
- Manf: implicated via orthology, IEA based on manf-1 (Cel)
- Serping1: implicated via orthology, IEA based on SERPING1 (Hsa)
- Il1a: marker via orthology, IEA based on Il1a (Rno)
- F8: marker via orthology, IEA based on F8 (Rno)
- Cbs: marker via orthology, IEA based on Cbs (Rno)
- Myh7: marker via orthology, IEA based on Myh7 (Rno)
- Pdcd1: marker via orthology, IEA based on PDCD1 (Hsa)
- Tirap: implicated via orthology, IEA based on TIRAP (Hsa)
- Abcc8 (ATP-binding cassette, sub-family C member 8): marker via orthology, IEA based on Abcc8 (Rno)
- Muc2: marker via orthology, IEA based on Muc2 (Rno)
- Cybb: marker via orthology, IEA based on CYBB (Hsa)
- Fas: marker via orthology, IEA based on Fas (Rno)
- Il21: marker via orthology, IEA based on IL21 (Hsa)
- Igfbp3 (insulin-like growth factor binding protein 3): marker via orthology, IEA based on Igfbp3 (Rno)
- Pcsk5: implicated via orthology, IEA based on kpc-1 (Cel)
- Xrn1: implicated via orthology, IEA based on XRN1 (Hsa)
- Pcsk4: implicated via orthology, IEA based on kpc-1 (Cel)
- Crp: implicated via orthology, IEA based on CRP (Hsa) | marker via orthology, IEA based on CRP (Hsa), Crp (Rno)
- Cfh: implicated via orthology, IEA based on CFH (Hsa)
- Apoa1: implicated via orthology, IEA based on APOA1 (Hsa), Apoa1 (Rno)
- Cysltr1: marker via orthology, IEA based on CYSLTR1 (Hsa)
- Cyp2c50: implicated via orthology, IEA based on CYP2C19 (Hsa)
- Tnf: marker via orthology, IEA based on Tnf (Rno) | implicated via orthology, IEA based on TNF (Hsa), Tnf (Rno)
- Il1rn: implicated via orthology, IEA based on IL1RN (Hsa) | marker via orthology, IEA based on IL1RN (Hsa), Il1rn (Rno)
- Cish: implicated via orthology, IEA based on CISH (Hsa)
